Organism: Homo sapiens
Source: miEAA, miRTarBase mature

microRNAs (1):
hsa-miR-615-3p

microRNA set: SIL1
